Gene set: protein targeting to membrane (GO:0006612)
Species: Caenorhabditis elegans
Database: WormEnrichr library GO Biological Process GeneRIF Predicted zscore
Set type: genes predicted for the term from their co-expression with genes already linked to it

Genes (200):
aat-5, abts-3, acy-1, acy-3, aex-3, amt-3, arcp-1, atgp-1, B0198.3, bam-2, bug-1, C03H5.6, C26D10.6, C34F6.10, cab-1, camt-1, ccb-1, cdh-1, cdka-1, cest-19, cfi-1, cha-1, che-3, ckr-2, clh-2,
clip-1, cpna-5, ctbp-1, daf-5, dep-1, dgk-1, dgk-3, dgk-5, DH11.5, dlk-1, dmsr-1, dmsr-8, dnbp-1, dop-2, dop-5, dyc-1, dyn-1, eat-4, egl-10, egl-19, egl-2, egl-8, exc-5, exc-7, F10E7.9,
F21D12.3, F28C1.3, F28E10.1, F32B5.7, F54E4.3, F54G2.1, fmil-1, frm-3, frm-8, gar-2, gbb-1, gbb-2, gfrl-1, glc-3, gpa-7, gpcp-1, grk-2, H10E21.5, H11E01.3, hda-4, hif-1, ida-1, ilcr-1, inx-1, jac-1,
jip-1, jnk-1, jph-1, K05F1.6, K09F5.6, kcc-2, kcnl-1, kin-1, kin-2, kin-29, klp-4, kvs-3, lad-2, lev-10, lfi-1, lgc-39, lgc-56, lge-1, lim-9, lin-14, lin-2, lin-59, M02E1.1, madd-4, marc-5,
max-1, mca-3, mec-1, mfsd-6, mgl-2, mgl-3, mig-39, mpz-1, nca-2, ncs-2, ncx-4, nep-11, nep-2, nep-21, nep-26, nhr-1, nlg-1, nlr-1, nrsn-1, nrx-1, olrn-1, pde-1, pde-3, pde-4, pdfr-1,
pitp-1, plc-1, pll-1, plx-2, prhg-1, ptl-1, ptp-1, ptp-3, qui-1, rab-3, rbf-1, rgs-6, rhgf-1, rig-3, rimb-1, rpm-1, rpy-1, sad-1, seb-3, sipa-1, slo-1, sma-9, soc-2, sul-2, syd-1,
syg-1, T12A7.2, T13H5.1, T23F2.2, T28D6.4, T28D6.5, tag-180, tax-6, tbc-16, tmc-1, tom-1, tpa-1, trk-1, trp-2, twk-2, ubc-17, unc-1, unc-10, unc-103, unc-104, unc-13, unc-14, unc-16, unc-18, unc-2,
unc-31, unc-36, unc-41, unc-43, unc-44, unc-53, unc-64, unc-7, unc-70, unc-73, unc-77, unc-79, unc-80, unc-9, W05H12.1, wdfy-3, Y54G2A.26, Y64G10A.7, Y9C2UA.1, zag-1, ZC581.9, zfh-2, ZK265.7, ZK287.1, zoo-1
